GO term: regulation of myelination
Species: Rattus norvegicus
Database: Gene Ontology annotations
Description: Any process that modulates the frequency, rate or extent of the formation of a myelin sheath around nerve axons.
Identifier: GO:0031641
Parent terms: is a regulation of cellular process; is a regulation of nervous system development
Regulates: regulates myelination
Child terms with annotated genes: negative regulation of myelination (11); positive regulation of myelination (29)
Aspect: biological process
Evidence codes: IDA direct assay; IEA electronic annotation; IMP mutant phenotype; ISO sequence orthology; ISS sequence or structural similarity

Genes annotated directly (16):
- Tenm4 (teneurin transmembrane protein 4): involved in, IEA; ISO
- Rara (retinoic acid receptor, alpha): involved in, IDA PMID:20648638
- Nkx6-2 (NK6 homeobox 2): involved in, ISS; IEA; ISO
- Rxrg (retinoid X receptor gamma): involved in, IDA PMID:20648638; IEA
- Kif14 (kinesin family member 14): involved in, IEA; ISO
- Sirt2 (sirtuin 2): involved in, IMP PMID:21949390; IEA; ISO
- Rarb (retinoic acid receptor, beta): involved in, IDA PMID:20648638
- Rxrb (retinoid X receptor beta): involved in, IDA PMID:20648638; IEA
- Cyfip1 (cytoplasmic FMR1 interacting protein 1): involved in, IMP PMID:31371763
- Ptn (pleiotrophin): involved in, ISS; ISO
- Cdh2 (cadherin 2): involved in, IMP PMID:11414796
- Ptprz1 (protein tyrosine phosphatase, receptor type Z1): involved in, ISS; ISO
- Ncmap (noncompact myelin associated protein): involved in, IEA
- Rarg (retinoic acid receptor, gamma): involved in, IDA PMID:20648638
- Hes5 (hes family bHLH transcription factor 5): acts upstream of or within, ISO | involved in, ISS
- Rxra (retinoid X receptor alpha): involved in, IDA PMID:20648638; IEA

Genes annotated directly: involved in, ISO (4):
- Lgi4 (leucine-rich repeat LGI family, member 4)
- Nsun5 (NOP2/Sun RNA methyltransferase 5)
- Tnfrsf1b (TNF receptor superfamily member 1B)
- Zpr1 (ZPR1 zinc finger)

Genes annotated directly: acts upstream of or within, ISO (9):
- Akt1 (AKT serine/threonine kinase 1)
- Ctnnb1 (catenin beta 1)
- Dicer1 (dicer 1 ribonuclease III)
- Dlg1 (discs large MAGUK scaffold protein 1)
- Mir219-2 (microRNA 219-2)
- Mir219a1 (microRNA 219a-1)
- Mtor (mechanistic target of rapamycin kinase)
- Tcf7l2 (transcription factor 7 like 2)
- Tg (thyroglobulin)

Further genes annotated to more specific terms (36):
- S100b (S100 calcium binding protein B)
- Tppp (tubulin polymerization promoting protein)
- Sox10 (SRY-box transcription factor 10)
- Fig4 (FIG4 phosphoinositide 5-phosphatase)
- Mtmr2 (myotubularin related protein 2)
- Qki (QKI, KH domain containing RNA binding)
- Hgf (hepatocyte growth factor)
- Smarca4 (SWI/SNF related BAF chromatin remodeling complex subunit ATPase 4)
- Cst7 (cystatin F)
- Nrdc (nardilysin convertase)
- Tnfrsf21 (TNF receptor superfamily member 21)
- Mir23a (microRNA 23a)
- Rnf10 (ring finger protein 10)
- Slc25a12 (solute carrier family 25 member 12)
- Ngfr (nerve growth factor receptor)
- Tf (transferrin)
- Cdk18 (cyclin-dependent kinase 18)
- Zfp488 (zinc finger protein 488)
- Tmem98 (transmembrane protein 98)
- Tnf (tumor necrosis factor)
- Ifng (interferon gamma)
- Pten (phosphatase and tensin homolog)
- Eif2ak3 (eukaryotic translation initiation factor 2 alpha kinase 3)
- Myrf (myelin regulatory factor)
- Dag1 (dystroglycan 1)
- Rnf220 (ring finger protein 220)
- Mag (myelin-associated glycoprotein)
- Wasf3 (WASP family member 3)
- Egr2 (early growth response 2)
- Hnrnpk (heterogeneous nuclear ribonucleoprotein K)
- Lpin1 (lipin 1)
- Ctsc (cathepsin C)
- Itgax (integrin subunit alpha X)
- Pard3 (par-3 family cell polarity regulator)
- Igf1 (insulin-like growth factor 1)
- Jam2 (junctional adhesion molecule 2)
